Organism: Homo sapiens
Source: ChEA3 tissue library, all tissues
Content: genes co-expressed with the factor in samples of this tissue

Co-expressed genes (300):
RP11-58A17.3, ZNF90P2, AC002056.3, BOLA2P3, RPS2P41, RP11-16E18.1, RP11-190G13.4, PRR5-ARHGAP8, CERS5, CTD-2262B20.1, FILIP1, GJA9, CTD-2554C21.1, HSP90B2P, LETM1P2, EMSY, CETN4P, HTR7P1, SRSF6, KNOP1P4, ZMYND19P1, METTL6, RFTN2, TPM3P9, TCF23,
IGLV5-52, SPATA31G1, ZNF879, PNPT1, NLRP14, MORF4L1P5, AL645728.1, ZNF716, C3orf70, ELOVL6, TRIM73, AC005363.9, SERAC1, OPRD1, OLA1P3, AC003005.4, AC141586.5, ZNF486, MDS2, SLC29A4, PPP5D1P, PDE7B, RP11-58E21.1, RPAP1, DMC1,
SLC19A4P, ZNF713, YWHAQP5, HOXA13, APIP, GGPS1, DNAJC19P6, DRAXIN, PAAF1, ZBTB8B, KCTD6, RP3-499B10.3, RPL35AP26, CYCSP10, TMEM213, VENTXP4, ZNF500, ZNF28, GTF2H5, RP11-567M21.3, RP11-307A17.2, ZNF526, RP11-1016B18.1, PDE6A, TMEM116,
SPRYD4, STRC, CFAP97D1, RP13-254B10.1, ZNF665, NOSIP, TSLIG3C, SAXO5, C12orf60, RP11-453N18.1, GRK4, MAPK1IP1L, PGM5P2, CATSPERG, TIAM2, C2orf92, NDE1P2, TRAPPC2, TIMM21, SEC14L6, RP11-507M3.1, GALR1, GTF2IP7, RP11-820K3.3, ADGRA1,
CTB-159G17.3, PROX2, FBXO27, FER1L5, HCAR1, INTS6, TMC7, USP29, RP11-111M22.2, SFXN2, MROH8, FBXW12, RP3-415N12.1, ZYG11A, GTF2IRD2, ZNF674, SHISAL2A, TERB2, DNAJC28, MISO1, RP1-76C18.1, LHFPL5, DAND5, ZNF442, ZNF793,
IAH1, ZNF791, C2orf80, GS1-124K5.2, OPRK1, P2RX5-TAX1BP3, METAP1D, HTN1, PTGES3L, CTD-2542C24.2, TYW1B, RP11-624J6.2, SCAPER, CCDC38, RP4-612C19.1, GRM6, ZNF675, OR1F12P, RP11-606M12.1, RPL17P50, NUP42, TADA2A, CTD-2026D20.3, BP-21201H5.1, HMGB1P8,
HTN3, RBMXL2, WHAMMP3, RP11-15G8.1, CTD-2521M24.4, RUFY2, SHMT1P1, ASB18, YJU2B, RPS27P25, ZNF554, PKD1L2, NHSL1, AC024060.1, RP1-168P16.3, KCNV1, TBX4, SLC9A4, WNT9B, CTC-281F24.3, CTD-2554C21.2, FOXL2NB, SDHAF4, USHBP1, MEIOC,
ZNF527, RP11-401N16.2, OR7D2, VSIG10, PRSS40A, IZUMO2, KCNG4, MORN3, GUSBP2, RP11-286N22.8, PDZD7, ZNF254, PINLYP, RBM41, GUSBP3, AC156455.2, ATP6V0E2, POLN, FTLP10, RP11-226E21.4, AP006285.1, AP006285.2, HYAL1, FRMPD3, ZNF774,
GPR155, RP11-568K15.1, ZBTB8A, APOC1P1, ADGRD2, RP11-52B19.10, SGF29, ZNF7, AIRE, CROCCP3, RPL29P25, BCAS4, ASB3, DRC8, FAM9C, MYADML, MPV17L, TMEM236, TMEM105, OR7A19P, PNPLA4, C2orf81, SUZ12P1, STK36, UBXN2A,
ZNF90, AC016712.1, EIF3EP2, FUT8, EFCAB3, DDIT3, TMEM266, RP11-157F20.1, ZNF737, TLE1P1, CCL28, TPI1, CNR2, RPGRIP1L, ZNF556, LSM12, COX6B2, BSND, ZNF33B, XPNPEP3, RP11-447H19.3, ZNF785, TBXA2R, CYP27C1, CRX,
RP11-44F14.1, ZNF684, TSPAN10, AFG2A, GTF2IRD2B, MRPL48, CATSPER2, ZNF321P, SCLY, ZNF891, ZIK1P1, BCL10, KCNJ5, ZNF382, ZNF286B, DOCK8-AS1, C12orf76, KIAA1958, PRDM7, CWF19L2, CLEC4M, TMEM209, SNTG1, RP11-397G5.2, KCNA7,
AC005086.1, RIOK2, C5AR2, ZEB2P1, ZNF605, ACTG1P9, ZNF626, RP11-551L14.4, NME9, SPINK9, RTL10, PCDH9, AC010287.1, CYP20A1, RP5-1000K24.2, AP4S1, INO80C, RP11-153M7.3, RBM28, SPATA6L, ZNF544, ANAPC15, LINC03042, HNRNPA1L3, RP11-492D6.3

Transcription factor: ZNF16 (zinc finger protein 16)
